Organism: Mus musculus
Source: miEAA, GO Annotations indirect mature

microRNAs (144):
- mmu-let-7b-5p
- mmu-miR-106a-5p
- mmu-miR-106b-5p
- mmu-miR-1187
- mmu-miR-1193-3p
- mmu-miR-1195
- mmu-miR-1198-5p
- mmu-miR-1199-5p
- mmu-miR-122-5p
- mmu-miR-124-3p
- mmu-miR-129-5p
- mmu-miR-1298-5p
- mmu-miR-132-3p
- mmu-miR-133a-3p
- mmu-miR-136-5p
- mmu-miR-139-5p
- mmu-miR-145a-5p
- mmu-miR-149-5p
- mmu-miR-153-3p
- mmu-miR-155-5p
- mmu-miR-15a-5p
- mmu-miR-17-5p
- mmu-miR-181a-5p
- mmu-miR-184-3p
- mmu-miR-1843a-5p
- mmu-miR-1896
- mmu-miR-1900
- mmu-miR-193a-3p
- mmu-miR-193b-3p
- mmu-miR-1943-5p
- mmu-miR-1967
- mmu-miR-1969
- mmu-miR-1971
- mmu-miR-1981-5p
- mmu-miR-19b-3p
- mmu-miR-1a-3p
- mmu-miR-1b-5p
- mmu-miR-205-5p
- mmu-miR-20a-5p
- mmu-miR-20b-5p
- mmu-miR-212-3p
- mmu-miR-214-3p
- mmu-miR-223-3p
- mmu-miR-24-3p
- mmu-miR-26a-5p
- mmu-miR-291a-3p
- mmu-miR-294-3p
- mmu-miR-295-3p
- mmu-miR-296-5p
- mmu-miR-297a-5p
- mmu-miR-297b-3p
- mmu-miR-297b-5p
- mmu-miR-297c-5p
- mmu-miR-298-5p
- mmu-miR-301b-3p
- mmu-miR-302a-3p
- mmu-miR-302b-3p
- mmu-miR-302d-3p
- mmu-miR-3076-3p
- mmu-miR-3082-5p
- mmu-miR-3089-5p
- mmu-miR-30e-5p
- mmu-miR-3110-5p
- mmu-miR-323-3p
- mmu-miR-324-3p
- mmu-miR-329-3p
- mmu-miR-330-5p
- mmu-miR-331-3p
- mmu-miR-338-3p
- mmu-miR-340-5p
- mmu-miR-342-3p
- mmu-miR-342-5p
- mmu-miR-344b-3p
- mmu-miR-344d-3p
- mmu-miR-344e-3p
- mmu-miR-344f-3p
- mmu-miR-345-3p
- mmu-miR-3470b
- mmu-miR-3471
- mmu-miR-3475-3p
- mmu-miR-34b-5p
- mmu-miR-350-3p
- mmu-miR-3569-3p
- mmu-miR-362-3p
- mmu-miR-362-5p
- mmu-miR-363-5p
- mmu-miR-377-3p
- mmu-miR-3971
- mmu-miR-410-3p
- mmu-miR-411-5p
- mmu-miR-421-3p
- mmu-miR-425-5p
- mmu-miR-450b-5p
- mmu-miR-452-3p
- mmu-miR-466a-3p
- mmu-miR-466a-5p
- mmu-miR-466b-3p
- mmu-miR-466c-3p
- mmu-miR-466d-3p
- mmu-miR-466d-5p
- mmu-miR-466e-3p
- mmu-miR-466e-5p
- mmu-miR-466f-3p
- mmu-miR-466i-5p
- mmu-miR-466k
- mmu-miR-466l-5p
- mmu-miR-466m-3p
- mmu-miR-466n-3p
- mmu-miR-466n-5p
- mmu-miR-466o-3p
- mmu-miR-466p-3p
- mmu-miR-466p-5p
- mmu-miR-466q
- mmu-miR-467f
- mmu-miR-467g
- mmu-miR-489-3p
- mmu-miR-499-3p
- mmu-miR-505-3p
- mmu-miR-5098
- mmu-miR-5099
- mmu-miR-511-3p
- mmu-miR-5123
- mmu-miR-5125
- mmu-miR-5135
- mmu-miR-541-5p
- mmu-miR-664-3p
- mmu-miR-665-3p
- mmu-miR-669f-3p
- mmu-miR-669i
- mmu-miR-669j
- mmu-miR-669m-3p
- mmu-miR-677-5p
- mmu-miR-683
- mmu-miR-686
- mmu-miR-692
- mmu-miR-709
- mmu-miR-717
- mmu-miR-741-3p
- mmu-miR-742-3p
- mmu-miR-761
- mmu-miR-7b-5p
- mmu-miR-883a-5p
- mmu-miR-9-5p
- mmu-miR-93-5p

microRNA set: Golgi organization (GO:0007030)
